PMC5577301-in-17-237-s002.xls-AR Up signature-AR Up-Regulated Signature Genes 53
Homo sapiens, Enrichr library Rummagene signatures

Study: PMC5577301
Set type: gene sets mined from supplementary tables of open-access papers
Resource: https://rummagene.com/

Labelled up (48):
ACTG1 ADIPOQ ARPC1B ARPC2 C1QA C1QB CASP4 CASP5 CCL19 CD14 CD3D CD48 CD52 CD8A CORO1A CTSS CXCL10 CXCL11 CXCL9 FCER1G HCST HLA-DMA HLA-DMB HLA-DRA HLA-DRB1
HLA-DRB3 HLA-DRB4 HLA-DRB5 HNRNPL IFI30 IGSF6 ISG20 JCHAIN KCNK6 LYZ NMI PLEK PNRC1 PSME1 PSME2 PTPRC SRGN TAP1 TIMP1 TNFAIP2 TNFSF10 UBD UBE2L6
